Abnormal circulating carboxylic acid concentration
Homo sapiens, Human Phenotype Ontology gene annotations

Any deviation from the normal concentration of carboxylic acid in the blood circulation.

Identifier: HP:0004354
Synonyms: Abnormal carboxylic acid level
Parent terms: is a Abnormal circulating organic compound concentration
Child terms with annotated genes: Abnormal circulating amino acid concentration (186); Abnormal circulating dicarboxylic acid concentration (178); Abnormal circulating monocarboxylic acid concentration (172); Elevated circulating tiglylglycine concentration (1); Increased level of galactonate in red blood cells (1); Elevated circulating D-glyceric acid concentration (1); Elevated circulating succinylacetone concentration (1)
Further genes annotated only to more specific terms: 451

Genes with this phenotype in their diseases (2):
- SLC6A3 (solute carrier family 6 member 3): Infantile dystonia-parkinsonism (ORPHA:238455, frequent)
- WARS2 (tryptophanyl tRNA synthetase 2, mitochondrial): Infantile dystonia-parkinsonism (ORPHA:238455, frequent)
